Organism: Homo sapiens
Source: miEAA, miRPathDB GO Biological process mature

microRNAs (2):
hsa-let-7b-5p, hsa-miR-155-5p

microRNA set: snRNA processing
